Organism: Escherichia coli K-12
Source: Enrichr library PPI Hub Proteins
Set type: proteins that physically interact with the named protein or belong to its complex
Resource: http://amp.pharm.mssm.edu/X2K

Genes (198):
acnB, ACSA, add, amiA, APCC, APCE, argF, argG, argH, aspS, AT5G66190, atpA, atpD, bioF, CBBL, cbpA, CCMM, cheA, CIAB, clpP, CPCB, crr, cspA, cstA, CYP38,
dapD, DEGP1, DEGP5, dfp, nrdR, dksA, DL4905C, dnaG, DNAK1, dsbD, eno, CTPA, era, hemB, fabA, fabI, fabZ, fadB, fbaA, fdoG, ffh, FKBP13, fklB, fliM, FLAB,
flgK, fliA, fliD, fliE, fliK, folA, folP, ftsZ, fur, fusA, frdA, epd, gapA, GLGA2, glgB, glgC, glgP, glmM, glmS, glmU, gltB, gltS, glyS, icd, lamB,
groL, GROL1, GROL2, groS, gyrA, HDDC, fabG, hsdS, hslU, htpG, hupB, hypF, HYDB, ilvD, ilvI, katG, kdpD, KPSD, lacZ, dld, lepA, LFNR2, ligA, lptB, lysS,
macB, MAF3, MAF4, MAF6, malE, metE, mglA, mnmC, mnmG, mqo, mreB, napD, ndk, NEUC2, nrdA, nrdD, nth, nuoG, nuoL, nusG, obgE, ODHB, ompA, ompC, ompF,
ompR, PAP6, ftsI, PGLF, pgm, PRK, PPD6, prc, priA, pgk, proS, PRXQ, PSAN, PSBO1, PSBO2, PSEE, putA, PYCB, pykA, pyrH, recA, RBCL, rbsB, rcsB, rfbD,
RLOH, rpoB, RPOC2, rpoD, rpoZ, RPS1A, rpsA, rpsC, rpsD, SAT, PSBP1, sdaB, sdhA, SIR, slyD, sodA, sthA, sucC, sucD, talB, tdk, thiH, thrS, tktA,
TL29, tnaA, tpiA, tpx, efp, trxB, tsf, TUF, bipA, ubiE, udp, uvrB, uvrC, valS, VDE1, yajQ, ybeD, ydjA, yebE, yjiA, ftsH, yqaB, flu, zupT

Gene list: TRXA
